GO0034452 dynactin binding
Homo sapiens, miEAA, miRWalk GO mature

microRNAs (14):
hsa-let-7b-5p, hsa-miR-100-5p, hsa-miR-101-3p, hsa-miR-106b-5p, hsa-miR-16-5p, hsa-miR-17-5p, hsa-miR-186-5p, hsa-miR-18a-5p, hsa-miR-192-5p, hsa-miR-215-5p, hsa-miR-26b-5p, hsa-miR-324-5p, hsa-miR-375-3p, hsa-miR-421
